Long Sleeper Syndrome
Homo sapiens, DisGeNET, curated associations

UMLS: C0751508
Class: Disease or Syndrome

Associated genes (7):
- CHRNA4 (cholinergic receptor nicotinic alpha 4 subunit): score 0.30; CTD; 1 papers
- CHRNB2 (cholinergic receptor nicotinic beta 2 subunit): score 0.30; CTD; 1 papers
- HTR7 (5-hydroxytryptamine receptor 7): score 0.30; CTD; 1 papers
- IL1B (interleukin 1 beta): score 0.30; CTD; 1 papers
- POMC (proopiomelanocortin): score 0.30; CTD; 1 papers
- SLC6A3 (solute carrier family 6 member 3): score 0.30; CTD; 1 papers
- BHLHE41 (basic helix-loop-helix family member e41): score 0.30; CTD; 0 papers
